Organism: Mus musculus
Source: Mouse Genome Informatics, Mammalian Phenotype annotations of single-gene genotypes

Genes whose perturbation gives this phenotype (7):
- Tsix (X (inactive)-specific transcript, opposite strand): Tsix<tm3Jtl>/Tsix<+> PMID:17199041; Tsix<tm3Jtl>/Y PMID:17199041
- Ptpn11 (protein tyrosine phosphatase, non-receptor type 11): Ptpn11<tm5Bgn>/Ptpn11<tm5Bgn> PMID:16516835
- Smg6 (SMG6 nonsense mediated mRNA decay factor): Smg6<tm1.2Zqw>/Smg6<tm1.2Zqw> PMID:25770585
- Rock1 (Rho-associated coiled-coil containing protein kinase 1): Rock1<tm1Leiw>/Rock1<+> PMID:16675849; Rock1<tm1Leiw>/Rock1<tm1Leiw> PMID:16675849
- Ube2q1 (ubiquitin-conjugating enzyme E2Q family member 1): Ube2q1<tm1Grz>/Ube2q1<tm1Grz> PMID:23108111
- Bsg (basigin): Bsg<tm1Tmu>/Bsg<tm1Tmu> PMID:9501026
- Rpl38 (ribosomal protein L38): Rpl38<Ts>/Rpl38<Ts> PMID:7373273

Phenotype: embryonic lethality at implantation, incomplete penetrance
the appearance of lower than Mendelian ratios of organisms of a given genotype due to death of some, but not all of the organisms at the point of implantation (Mus: E4.5)
Identifier: MP:0011103
Synonyms: partial embryonic lethality at implantation
Parent terms: is a embryonic lethality at implantation; is a embryonic lethality prior to organogenesis, incomplete penetrance
